GARIN3 (Homo sapiens): relations recorded in curated interaction databases

GARIN3 interacts with DPPA4 (BioGRID) [PMID 26687479]; POU5F1 (BioGRID) [PMID 26687479]; PRNP (BioGRID) [PMID 36543142].